G protein-coupled receptor signaling pathway involved in heart process
Gallus gallus, Gene Ontology annotations

An G protein-coupled receptor signaling pathway which contributes to a circulatory system process carried out by the heart.

Identifier: GO:0086103
Synonyms: G-protein coupled receptor signaling pathway involved in heart process; G-protein coupled receptor signalling pathway involved in heart process; GPCR signaling pathway involved in cardiac process; GPCR signaling pathway involved in heart process
Parent terms: is a G protein-coupled receptor signaling pathway; part of heart process
Aspect: biological process
Evidence codes: IEA electronic annotation

Genes annotated directly (1):
- RAMP3 (receptor activity modifying protein 3): involved in, IEA
